# glutathione gamma-glutamylcysteinyltransferase activity

Organism: Arabidopsis thaliana
Source: Gene Ontology annotations
Aspect: molecular function
Evidence codes: IBA biological aspect of ancestor; IDA direct assay; IEA electronic annotation; IMP mutant phenotype

Catalysis of the reaction: glutathione + Glu(-Cys)(n)-Gly = Gly + Glu(-Cys)(n+1)-Gly.

Genes annotated directly (5):
- CAD1: enables, IMP PMID:10368185; IDA PMID:16489135; IMP PMID:17253989; IEA; 1 more
- GGT4 (gamma-glutamyl transpeptidase 4): enables, IDA PMID:17316176; IEA
- GGT1: enables, IDA PMID:17316175; IEA
- PCS2 (phytochelatin synthase 2): enables, IDA PMID:11684101; IEA; IBA
- GGT2 (gamma-glutamyl transpeptidase 2): enables, IDA PMID:11891265; IDA PMID:17316175; IEA

Identifier: GO:0016756
Parent terms: is a aminoacyltransferase activity
